Organism: Mus musculus
Source: Gene Ontology annotations
Aspect: molecular function
Further genes annotated only to more specific terms: 317
Evidence codes: IBA biological aspect of ancestor; IEA electronic annotation; IPI physical interaction; ISO sequence orthology; ISS sequence or structural similarity

Genes annotated directly (10):
- Sumo1: enables, IBA
- Sumo3: enables, IBA
- Trip4 (thyroid hormone receptor interactor 4): enables, ISS; IEA; ISO
- Cebpb (CCAAT/enhancer binding protein beta): enables, IPI with Pias1 PMID:24061474
- Tlr3 (toll-like receptor 3): enables, IPI with Rnf170 (occurs in macrophage) PMID:31076723
- Xbp1 (X-box binding protein 1): enables, IPI with UniProtKB:O75928 PMID:20408817; IPI with Pias2 PMID:20408817
- Ddrgk1 (DDRGK domain containing 1): enables, ISS; IBA; IEA; ISO
- Parp9 (poly (ADP-ribose) polymerase family, member 9): enables, IBA; IEA; ISO
- Cdk5rap3 (CDK5 regulatory subunit associated protein 3): enables, IPI with Ufl1 PMID:21494687; IEA; ISO PMID:20531390
- Sumo2: enables, IBA

Genes annotated directly: enables, ISO (4):
Ptprn, Stat2, Stat1, Usp13

Genes annotated directly: enables, IEA; ISO (9):
Ccnb1, Dtx3l, Hgs, Itch, Jun, Prr7, Stam, Ube2c, Vcp

GO term: ubiquitin-like protein ligase binding
Binding to a ubiquitin-like protein ligase, such as ubiquitin-ligase.
Identifier: GO:0044389
Synonyms: E3 protein ligase binding; small conjugating protein ligase binding
Parent terms: is a enzyme binding
Child terms with annotated genes: ubiquitin protein ligase binding (323)
